Organism: Mus musculus
Source: miEAA, miRPathDB WikiPathways mature

microRNAs (2):
mmu-miR-672-3p mmu-miR-704

microRNA set: Homologous recombination
